Organism: Homo sapiens
Source: Harmonizome dataset TargetScan Predicted Nonconserved microRNA Targets
Set type: microRNA
Association: target gene-microRNA associations predicted using nonconserved miRNA seed sequences
Measurement: association by computational motif search

Genes (60):
- CALR (calreticulin)
- PIK3R4 (phosphoinositide-3-kinase regulatory subunit 4)
- RASSF9 (Ras association domain family member 9)
- VCAN (versican)
- TRIL (TLR4 interactor with leucine rich repeats)
- C10orf90 (chromosome 10 open reading frame 90)
- GALP (galanin like peptide)
- SALL3 (spalt like transcription factor 3)
- BCL9 (BCL9 transcription coactivator)
- WHRN (whirlin)
- FAM220A (family with sequence similarity 220 member A)
- TMEM121B (transmembrane protein 121B)
- SCFD2 (sec1 family domain containing 2)
- SNCB (synuclein beta)
- RGS9 (regulator of G protein signaling 9)
- CACNA1C (calcium voltage-gated channel subunit alpha1 C)
- TTC38 (tetratricopeptide repeat domain 38)
- PLEKHM3 (pleckstrin homology domain containing M3)
- RABGEF1 (RAB guanine nucleotide exchange factor 1)
- LHX1 (LIM homeobox 1)
- SUPT4H1 (SPT4 homolog, DSIF elongation factor subunit)
- XKR4 (XK related 4)
- MAL (mal, T cell differentiation protein (MAL blood group))
- BRD3 (bromodomain containing 3)
- MASP2 (MBL associated serine protease 2)
- ST3GAL5 (ST3 beta-galactoside alpha-2,3-sialyltransferase 5)
- ZBED11 (zinc finger BED-type containing 11)
- FBXL18 (F-box and leucine rich repeat protein 18)
- TRMT44 (tRNA methyltransferase 44 homolog)
- CORO2B (coronin 2B)
- SEZ6L (seizure related 6 homolog like)
- NKX2-3 (NK2 homeobox 3)
- PGBD5 (piggyBac transposable element derived 5)
- ZNF169 (zinc finger protein 169)
- MARCHF5 (membrane associated ring-CH-type finger 5)
- SPPL3 (signal peptide peptidase like 3)
- CRCP (CGRP receptor component)
- TRAF6 (TNF receptor associated factor 6)
- PHETA2 (PH domain containing endocytic trafficking adaptor 2)
- TM7SF3 (transmembrane 7 superfamily member 3)
- CNIH3 (cornichon family AMPA receptor auxiliary protein 3)
- CREBBP (CREB binding lysine acetyltransferase)
- ZNF704 (zinc finger protein 704)
- SELENOI (selenoprotein I)
- HDAC7 (histone deacetylase 7)
- HTR4 (5-hydroxytryptamine receptor 4)
- STIL (STIL centriolar assembly protein)
- CLIC5 (CLIC family member 5)
- TXNRD3 (thioredoxin reductase 3)
- GALNTL6 (polypeptide N-acetylgalactosaminyltransferase like 6)
- RPS24 (ribosomal protein S24)
- NHEJ1 (non-homologous end joining factor 1)
- SMAD2 (SMAD family member 2)
- LPGAT1 (lysophosphatidylglycerol acyltransferase 1)
- STAU2 (staufen double-stranded RNA binding protein 2)
- NFKB1 (nuclear factor kappa B subunit 1)
- DGAT1 (diacylglycerol O-acyltransferase 1)
- DCHS2 (dachsous cadherin-related 2)
- ZNF182 (zinc finger protein 182)
- FIGN (fidgetin, microtubule severing factor)

Gene list: hsa-miR-516a-5p
Link: http://www.targetscan.org/cgi-bin/targetscan/vert_70/targetscan.cgi?mirg=hsa-miR-516a-5p
